Abnormal bone structure
Homo sapiens, DisGeNET, all sources

UMLS: C4025630
Class: Anatomical Abnormality

Score 0.1 to 0.3 (4):
HBB HBG1 HBG2 KLF1

Score below 0.1, mostly text-mined (3):
PTH, TBXAS1, FGF23
